# ZMAT1 (zinc finger matrin-type 1)

Organism: Homo sapiens
Source: ChEA3 tissue library, liver
Content: genes co-expressed with the factor in samples of this tissue

Co-expressed genes (300):
ABCA9 CYP4V2 SLC25A27 PAH ABCA8 GOLGA8N PFKFB1 CYP4F3 TAPT1 FMO3 SIRT5 GYS2 LPAL2 AMY2B ENOSF1 ACSM2A KLKB1 CYP3A5 SEPSECS ACSM3 FMO4 ADHFE1 N4BP2L1 MTARC2 PBLD
PER3 SLC6A16 TMEM198B FYB2 CBR4 MTND4P20 ABCG5 CYP2C8 AR SEC31B ACSM2B AFM ABCA6 RAPH1 AKR1C6P TENM1 CYP2C9 UPB1 CYP2A6 VXN NADK2 AVIL F11 TDRD6 GRB14
ECHDC2 TRIM66 CYP4A11 SLC17A4 HAO1 SLC22A25 HNMT ABCA10 TUBE1 PDE8A MASP1 GRAMD1C IMPA1 ADH6 MMUT ALDH5A1 SORBS2 N4BP2L2 PAN2 ZKSCAN1 GSDMB PON1 A1CF CLK4 BHMT2
ASPA CCNT2 SRD5A1 BDH1 EHHADH BIVM CYP4A22 UBAP1L DMGDH ZNF700 DCUN1D4 SLC38A4 CLMN F9 ADH1B TNRC6A GCKR C3P1 TMT1A OGDHL ALDOB KMO F13B MPDZ ABCA5
XDH GOLGA6A RP5-966M1.6 NUGGC ZNF788P ATOSA FAM47E GBP7 ZNF385B GLYAT ACADL NXF5 SFXN2 TRPV1 KANSL1L ST3GAL6 SORL1 RIDA MTMR10 C8B AZGP1P1 CFAP57 KNG1 CTSO CDO1
PNPLA7 AQP9 SLC2A2 GHR SLC28A1 MAT1A SLC6A1 HLF CSAD UTS2B ZNF33A AASS ACOX2 SCML1 BCO2 ECM2 ENTPD5 ACOT12 SPATA13 NDRG2 C6 AUTS2 PIPOX STAG3L5P ARK2C
ENPEP ADH1C SPRYD4 RAPGEF4 CYP3A43 RGN ACADSB DHTKD1 ARHGEF26 ADH1A GLYATL1 BAAT HGD SLC23A2 PCMTD2 PROZ FGD4 HSD17B13 OTC MYO1B FAM110C SLC25A13 MTND5P1 SS18L1 ACBD5
C1RL ABHD18 HSD17B4 C1S ALDH8A1 GOLGA8J PANK1 MON2 PUS10 DBT CYP4F2 FETUB GBA3 MAOB CCDC125 TMEM150C SLC17A3 BLNK L3MBTL4 GTF2IRD2B NIT2 ERMARD NR2C1 MYO16 CYP2J2
SCP2 HOOK1 ZNF493 EP400P1 CFH ACOX1 EPB41L4B RRN3P1 DEPDC7 DPYS SLC10A1 C8A HRG GTF2IRD2 ERCC5 ARSD PALM3 SLC46A3 LARP4 SULT2A1 NR1H4 FOLH1 WWP1 GCGR PRKAG2
CYP2B6 PCCA SLC16A2 RORC CYP8B1 SLC17A1 IYD CFHR2 NSUN6 HOMER2 FMO5 C4BPB SMIM14 PDE3B CCDC198 ARG1 CTD-2299I21.1 RNPC3 CPEB3 NUDT13 PLIN5 ZNF280D GOLGA8S MBL2 TMEM192
C1R RP11-545J16.1 BHMT GATM RORA NFIA ABAT ABCC9 B4GALNT2 AZGP1 MCCC2 CLEC4M APOL6 ALDH2 SERPINA11 NHLRC3 CYP39A1 XAF1 ACADM ADGRA3 FAM8A1 CNGA1 SALL1 SLCO1B3 APBA1
CYP4F12 RANBP10 CECR2 CEP43 LDLRAD4 GEN1 SERPINC1 NNT MTHFD1 CFHR1 TMEM220 IKZF5 UGP2 SLC41A2 GTF2IP20 ZCCHC2 PRRG4 AADAC CGNL1 SEC14L2 CEPT1 LARP1B PNISR SLC47A1 SLC25A16
